Gene list: RPLD
Organism: Escherichia coli K-12
Source: Enrichr library PPI Hub Proteins
Set type: proteins that physically interact with the named protein or belong to its complex
Resource: http://amp.pharm.mssm.edu/X2K

Genes (223):
acpS, alkA, amiA, appY, helD, rsmC, cbpA, cheR, clpP, CMEA, coaD, cspA, cspC, cspE, cspG, cspI, cydB, cysK, dam, damX, dctR, dcyD, deaD, der, dnaA,
dnaB, dnaE, dnaK, nfsB, selB, eutK, eutP, eutQ, eutS, fabZ, ffh, fliI, flgC, fliG, fliS, fmt, fusA, garK, gatB, gatZ, kbl, prs, gltX, glyQ, grcA,
greA, grpE, cspB, hfq, holC, hsdS, hslR, hslU, hslV, hupA, iclR, ihfB, infC, intD, iscX, ispH, kdsA, kdsB, leuS, lepA, fis, livJ, lpxD, lpxH, malP,
melA, miaB, mnmE, mug, mukB, murA, murR, nei, nfi, nfo, norV, rnr, nuoE, nusA, nusG, osmF, parE, dps, pflB, plsB, pnp, polA, ppa, ppiC, prfA,
pth, pyrH, yfjF, rbsB, rcsA, recG, recJ, relA, rhaS, rhlE, rho, ribD, ribF, ribE, rihB, rlmE, rlmM, rlmN, rluB, rluC, rne, rnpA, rplA, rplB, rplC,
rplD, rplE, rplF, rplJ, rplK, rplM, rplN, rplP, rplQ, rplV, rplW, rplX, rpmA, rpmC, rpoA, rpoB, rpoC, rpoD, rpoN, rppH, rpsB, rpsC, rpsD, rpsE, rpsG,
rpsJ, rpsK, rpsM, rpsP, rsgA, rsmB, sdiA, secA, map, slyD, srlR, srmB, ssb, sspB, suhB, clpA, tgt, spoT, tig, topB, treC, trmB, trpE, trxC, tufA,
tusE, ulaR, uspF, def, uvrC, xdhB, yacL, arfB, ybaZ, ybcJ, rsfS, ybeZ, ybhK, ybjX, ychJ, yciH, yebE, yebG, yecA, yegL, yeiG, yfcU, yfdS, yfeZ, yffB,
glrR, yfiC, casB, ygcP, tcdA, ygiC, ygiF, yhaK, yhbQ, yhbY, yhhY, rlmJ, yhjB, yihI, yiiS, yjbM, yjcF, ftsH, ymgA, yneG, yobB, yohF, znuC
